Organism: Homo sapiens
Source: Probes & Drugs

Targets (12):
- CA12 (carbonic anhydrase 12): biochemical pActivity 8.12
- CA9 (carbonic anhydrase 9): biochemical pActivity 8.09
- GRIA1 (glutamate ionotropic receptor AMPA type subunit 1): biochemical pActivity 4.9
- GRIA2 (glutamate ionotropic receptor AMPA type subunit 2): biochemical pActivity 4.9
- GRIA3 (glutamate ionotropic receptor AMPA type subunit 3): biochemical pActivity 4.9
- GRIA4 (glutamate ionotropic receptor AMPA type subunit 4): biochemical pActivity 4.9
- GRIK1 (glutamate ionotropic receptor kainate type subunit 1): biochemical pActivity 4.17
- GRIK2 (glutamate ionotropic receptor kainate type subunit 2): biochemical pActivity 4.17
- GRIK3 (glutamate ionotropic receptor kainate type subunit 3): biochemical pActivity 4.17
- GRIK4 (glutamate ionotropic receptor kainate type subunit 4): biochemical pActivity 4.17
- GRIK5 (glutamate ionotropic receptor kainate type subunit 5): biochemical pActivity 4.17
- GRIN1 (glutamate ionotropic receptor NMDA type subunit 1): biochemical pActivity 6.52

Compound: PD182752
